adenosine to inosine editing
Gallus gallus, Gene Ontology annotations

The conversion of an adenosine residue to inosine in an RNA molecule by deamination.

Identifier: GO:0006382
Parent terms: is a base conversion or substitution editing
Child terms with annotated genes: tRNA wobble adenosine to inosine editing (1)
Aspect: biological process
Evidence codes: IBA biological aspect of ancestor; IEA electronic annotation

Genes annotated directly (4):
- LOC107051715 (uncharacterized LOC107051715): involved in, IBA
- ADAR (adenosine deaminase, RNA specific): involved in, IBA; IEA
- ADARB2 (adenosine deaminase, RNA specific B2 (inactive)): involved in, IBA
- ADARB1 (adenosine deaminase, RNA specific B1): involved in, IBA; IEA

Further genes annotated to more specific terms (1):
ADAT2
